MIR1257 (Homo sapiens): relations recorded in curated interaction databases

MIR1257 interacts with FBXO6 (BioGRID) [PMID 22268729].